# RNA transport (GO:0050658)

Organism: Drosophila melanogaster
Source: FlyEnrichr library GO Biological Process 2018
Set type: genes annotated to a Gene Ontology biological process

Genes (51):
Arl1 Nup154 Chc Dhc64C Moe Nup98-96 sqd Cog3 Dcr-1 VhaSFD Fmr1 Nup214 Gmer Rae1 AP-2mu egl CG14712 AGO2 CG8671 CG5382 Nup188 DCTN2-p50 Nup153 SF2 Rab7
lt HUWE1 ninaC Vha16-1 Dlic RASSF8 CG8773 CG4572 Trs20 Nup133 Arc1 CG12782 Pi3K59F Sap-r Slbp DCTN1-p150 egh Cog2 Ranbp21 BicD Nup62 alphaTub67C ncd Bet3 Srp72
Dcr-2
